# deaminase

Organism: Homo sapiens
Source: Harmonizome dataset GeneRIF Biological Term Annotations
Set type: biological term
Association: gene-biological term associations from literature-supported statements describing functions of genes
Measurement: association by literature curation

Genes (55):
ACP3, ADA, ADA2, ADAR, ADARB1, AICDA, ALK, ALPL, AMPD1, AMPD2, AMPD3, APOBEC1, APOBEC2, APOBEC3A, APOBEC3B, APOBEC3C, APOBEC3F, APOBEC3G, APOBEC3H, APOBEC4, BCL2, CDA, CPT1B, DPP4, EIF2AK2,
EIF2S1, ENPP1, ENTPD1, GNPDA1, HMBS, IL15, IL2, IL4, IL7, KMT2A, MAPK14, MYC, NEIL1, PAF1, PLAT, PON1, PSME3, PTPRC, RAG1, RAG2, RIGI, RNF126, TCF3, TNFRSF13B, TNFSF13,
TNFSF13B, TOP1, TP63, XDH, XPO1
